Organism: Xenopus laevis
Source: Gene Ontology annotations
Aspect: cellular component
Evidence codes: ISS sequence or structural similarity

Genes annotated directly (2):
- actn1.S (actinin alpha 1 S homeolog): located in, ISS
- actn1.L (actinin alpha 1 L homeolog): located in, ISS

GO term: zonula adherens
A cell-cell adherens junction which forms a continuous belt near the apex of epithelial cells.
Identifier: GO:0005915
Synonyms: adhesion belt; belt desmosome; intermediate junction; zonula adhaerens
Parent terms: is a adherens junction; part of apical junction complex
